aralkylamine N-acetyltransferase activity
Xenopus tropicalis, Gene Ontology annotations

Catalysis of the reaction: a 2-arylethylamine + acetyl-CoA = an N-acetyl-2-arylethylamine + CoA + H+.

Identifier: GO:0004059
Parent terms: is a N-acetyltransferase activity
Aspect: molecular function
Evidence codes: IBA biological aspect of ancestor; IEA electronic annotation

Genes annotated directly (1):
- aanat (aralkylamine N-acetyltransferase): enables, IEA; IBA
